Acoustic neuroma
Homo sapiens, Enrichr library Rare Diseases AutoRIF ARCHS4 Predictions

Set type: genes associated with a disease
Resource: https://amp.pharm.mssm.edu/geneshot/

Genes (200):
CENPB SEPTIN9 ATXN2L PKM NAGLU TLN1 GNB2 MMP14 NACC1 IGF2R INPPL1 YKT6 GBF1 TPD52L2 SLC12A4 STEAP3 ABL1 SNX33 GRINA IL13RA1 PRRC2A PTPA GATAD2A AKT1S1 CYFIP1
RAB5C PLOD3 CDC42BPB PPARD PRKCSH SCAF1 ABCC1 PLXND1 LRRC59 TTYH3 FKBP10 ISY1-RAB43 EIF3B RAB35 ATP13A3 HDLBP CALR GLUD1 TBC1D9B CHPF2 BAG6 GNB1 NELFB ARHGEF11 ADIPOR2
RAD23B CARM1 ADAM9 FLII HNRNPUL1 LAMB2 CLPTM1 DLST EIF4G1 LMNA RANGAP1 TMEM214 PVR SLC39A7 SEC16A APLP2 PNPLA6 GALNT2 MYO1C ZYX SZRD1 FAM168B UBE2Z KDM5C ANKRD52
PXDC1 ZC3H7B NFE2L1 LASP1 ARHGEF2 CLIC4 ITGB1 U2AF2 TGOLN2 MYH9 INF2 TM9SF4 MOGS TJP2 SPSB1 ANAPC2 PLXNB2 MGAT4B TPM4 SNX9 SEC61A1 LAMC1 ERGIC1 INTS1 ATRN
TRIP12 ANO6 AP3D1 SURF4 BLTP2 TMEM63B SMG5 CCAR2 TMBIM1 GCN1 MYO9B MAPKAP1 CMTR1 MGAT1 PTBP1 CDC42EP1 SELENON NCOR2 APH1A CNOT12 SENP3 ERF TAOK2 NOP9 UPF1
PPP6R1 GNAI2 FAM120A CAPNS1 CHMP4B KHSRP PIEZO1 AKT1 TIMP2 MINK1 FURIN WDR1 NOMO2 ARFGAP1 ITGB5 ATXN7L3 HIRA SUPT6H CD81 KLF16 RAB11FIP5 GPR107 HNRNPL COPG1 MYOF
TMEM127 NOMO1 SH3BP5L TRIM25 LMNB2 SQSTM1 PLOD1 POFUT2 TRAM2 ZDHHC5 ACTN4 MAFG ACTN1 SLC38A10 ALDH4A1 CLUH FN1 GAA CRTAP PLEKHM2 SLC4A2 SDF4 CERS2 NPLOC4 CTNNA1
PACSIN2 TRAF7 MAPKAPK2 NIBAN2 TBC1D2B NUCB1 RRBP1 OGFR TNS3 REXO1 PRPF19 SHC1 LAMP1 PHRF1 P4HB FLNA SLC39A14 SKI SBF1 LRP1 ACIN1 GANAB DNM2 TFE3 NDST1
